GO term: (R)-carnitine transmembrane transport
Species: Sus scrofa
Database: Gene Ontology annotations
Description: The process in which (R)-carnitine is transported across a membrane.
Identifier: GO:1902270
Parent terms: is a (R)-carnitine transport; is a carnitine transmembrane transport
Aspect: biological process
Evidence codes: IBA biological aspect of ancestor; IEA electronic annotation; ISS sequence or structural similarity

Genes annotated directly (3):
- SLC22A5 (solute carrier family 22 member 5): involved in, IEA
- SLC22A1 (solute carrier family 22 member 1): involved in, IEA; ISS
- SLC6A14 (solute carrier family 6 member 14): involved in, IBA
